LONP1
Homo sapiens, miEAA, NPInter mature

microRNAs (6):
- hsa-miR-937-3p
- hsa-miR-16-1-3p
- hsa-miR-608
- hsa-miR-450b-3p
- hsa-miR-769-3p
- hsa-miR-2861
